GO term: regulation of membrane depolarization during AV node cell action potential
Species: Homo sapiens
Database: Gene Ontology annotations
Description: Any process that modulates the frequency, rate or extent of membrane depolarization during AV node cell action potential.
Identifier: GO:1905027
Synonyms: regulation of membrane depolarization during atrioventricular node cardiac muscle cell action potential; regulation of membrane depolarization during AV node cardiac muscle cell action potential
Parent terms: is a regulation of AV node cell action potential; is a regulation of membrane depolarization during cardiac muscle cell action potential
Regulates: regulates membrane depolarization during AV node cell action potential
Aspect: biological process
Evidence codes: ISS sequence or structural similarity

Genes annotated directly (1):
- MIR208A (microRNA 208a): involved in, ISS
